# mitochondrial respirasome (GO:0005746)

Organism: Homo sapiens
Source: miEAA, GO Annotations indirect mature

microRNAs (266):
hsa-miR-4692 hsa-miR-6510-3p hsa-miR-4295 hsa-miR-5582-5p hsa-miR-409-3p hsa-miR-155-5p hsa-miR-548ae-3p hsa-miR-4255 hsa-miR-1296-5p hsa-miR-30c-5p hsa-miR-4273 hsa-miR-4514 hsa-miR-4716-5p hsa-miR-484 hsa-miR-6721-5p hsa-miR-371b-3p hsa-miR-3131 hsa-miR-4789-3p hsa-miR-3663-5p hsa-miR-6507-5p hsa-miR-20a-5p hsa-miR-186-5p hsa-miR-503-3p hsa-miR-103a-3p hsa-miR-7705
hsa-miR-942-5p hsa-miR-5579-3p hsa-miR-324-3p hsa-miR-6819-5p hsa-miR-187-5p hsa-miR-6874-3p hsa-miR-6737-5p hsa-miR-4710 hsa-miR-151b hsa-miR-611 hsa-miR-1283 hsa-miR-125a-5p hsa-miR-6893-5p hsa-miR-548aq-3p hsa-miR-5189-5p hsa-miR-454-3p hsa-miR-335-5p hsa-miR-4676-5p hsa-miR-6499-3p hsa-miR-567 hsa-miR-548ac hsa-miR-448 hsa-miR-3168 hsa-miR-4688 hsa-miR-496
hsa-miR-4755-3p hsa-miR-6849-3p hsa-miR-411-5p hsa-miR-5586-3p hsa-miR-3187-5p hsa-miR-7855-5p hsa-miR-1295b-5p hsa-miR-218-5p hsa-miR-15b-5p hsa-miR-1272 hsa-miR-1305 hsa-miR-183-5p hsa-miR-3678-3p hsa-miR-4668-5p hsa-miR-6864-3p hsa-miR-301b-3p hsa-miR-424-5p hsa-miR-130b-5p hsa-miR-3657 hsa-miR-16-1-3p hsa-miR-618 hsa-miR-125b-5p hsa-miR-4518 hsa-miR-153-3p hsa-miR-34a-5p
hsa-miR-8485 hsa-miR-499a-3p hsa-miR-532-3p hsa-miR-4701-5p hsa-miR-4269 hsa-miR-7854-3p hsa-miR-501-5p hsa-miR-6860 hsa-miR-374b-5p hsa-miR-508-5p hsa-miR-3613-3p hsa-miR-6807-5p hsa-miR-3612 hsa-miR-3192-3p hsa-miR-1244 hsa-miR-3664-3p hsa-miR-130b-3p hsa-miR-3978 hsa-miR-4651 hsa-miR-15a-5p hsa-miR-922 hsa-miR-320b hsa-miR-6835-3p hsa-miR-216b-5p hsa-miR-371a-3p
hsa-miR-515-3p hsa-miR-6513-3p hsa-miR-6848-3p hsa-miR-371a-5p hsa-miR-588 hsa-miR-33a-3p hsa-miR-3121-5p hsa-miR-7156-5p hsa-miR-4482-5p hsa-miR-195-5p hsa-miR-372-5p hsa-miR-29a-3p hsa-miR-608 hsa-miR-1200 hsa-miR-1225-5p hsa-miR-873-3p hsa-miR-16-5p hsa-miR-514b-5p hsa-miR-203a-3p hsa-miR-503-5p hsa-miR-4664-5p hsa-miR-33b-3p hsa-miR-5093 hsa-miR-4522 hsa-miR-5681a
hsa-miR-505-5p hsa-miR-29b-3p hsa-miR-4669 hsa-miR-4424 hsa-miR-106b-5p hsa-miR-6747-5p hsa-miR-661 hsa-miR-548s hsa-miR-4289 hsa-miR-4641 hsa-miR-3664-5p hsa-miR-6516-5p hsa-miR-3130-5p hsa-miR-3124-3p hsa-miR-199a-5p hsa-miR-4722-5p hsa-miR-3187-3p hsa-miR-4717-3p hsa-miR-4671-3p hsa-miR-1285-3p hsa-miR-4463 hsa-miR-452-3p hsa-miR-6838-5p hsa-miR-1229-5p hsa-miR-216a-5p
hsa-miR-4659b-3p hsa-miR-93-5p hsa-miR-548h-3p hsa-miR-519e-3p hsa-miR-4659a-3p hsa-miR-302b-5p hsa-miR-4672 hsa-miR-342-5p hsa-miR-21-5p hsa-miR-759 hsa-miR-373-5p hsa-miR-148b-5p hsa-miR-646 hsa-miR-188-3p hsa-miR-548d-3p hsa-miR-1224-3p hsa-miR-939-3p hsa-miR-197-3p hsa-miR-4753-3p hsa-miR-455-3p hsa-miR-511-5p hsa-miR-548aj-3p hsa-miR-940 hsa-miR-6864-5p hsa-miR-4747-5p
hsa-miR-371b-5p hsa-miR-939-5p hsa-miR-3691-3p hsa-miR-500a-5p hsa-miR-8087 hsa-miR-3156-3p hsa-miR-6812-5p hsa-miR-4524b-5p hsa-miR-4762-3p hsa-miR-302d-5p hsa-miR-2117 hsa-miR-581 hsa-miR-1245b-3p hsa-miR-1827 hsa-miR-148b-3p hsa-miR-4781-3p hsa-miR-6758-3p hsa-miR-4480 hsa-miR-592 hsa-miR-766-3p hsa-miR-29c-3p hsa-miR-4433a-3p hsa-miR-548x-3p hsa-miR-513c-5p hsa-miR-627-3p
hsa-miR-3666 hsa-miR-650 hsa-miR-767-5p hsa-miR-4524a-5p hsa-miR-6830-3p hsa-miR-4766-5p hsa-miR-497-5p hsa-miR-6715b-5p hsa-miR-374a-5p hsa-miR-548ah-3p hsa-miR-1260b hsa-miR-4435 hsa-miR-6843-3p hsa-miR-548bb-3p hsa-miR-6809-3p hsa-miR-5196-5p hsa-miR-423-3p hsa-miR-3115 hsa-miR-4502 hsa-miR-130a-3p hsa-miR-6768-5p hsa-miR-378a-5p hsa-miR-1260a hsa-miR-107 hsa-miR-2467-3p
hsa-miR-6827-5p hsa-miR-3672 hsa-miR-199b-5p hsa-miR-548z hsa-miR-6077 hsa-miR-1912-3p hsa-miR-6131 hsa-miR-590-5p hsa-miR-597-5p hsa-miR-4267 hsa-miR-7515 hsa-miR-330-3p hsa-miR-7155-5p hsa-miR-6808-5p hsa-miR-616-5p hsa-miR-1343-5p hsa-miR-5584-3p hsa-miR-4778-5p hsa-miR-4711-3p hsa-miR-6512-3p hsa-miR-7161-3p hsa-miR-26b-5p hsa-miR-320a-3p hsa-miR-548am-3p hsa-miR-499b-3p
hsa-miR-151a-5p hsa-miR-569 hsa-miR-6720-5p hsa-miR-3179 hsa-miR-301a-3p hsa-miR-6501-3p hsa-miR-6871-5p hsa-miR-4742-5p hsa-miR-575 hsa-miR-1266-5p hsa-miR-548b-3p hsa-miR-7-5p hsa-miR-877-3p hsa-miR-4473 hsa-miR-548j-3p hsa-miR-612
